microRNA set: Tnpo3
Species: Mus musculus
Database: miEAA, miRTarBase mature

microRNAs (5):
mmu-miR-3097-5p mmu-miR-3070-2-3p mmu-miR-129-5p mmu-miR-3070-3p mmu-miR-582-3p
